Organism: Homo sapiens
Source: Enrichr library GO Biological Process 2026
Set type: genes annotated to a Gene Ontology biological process
Resource: http://www.geneontology.org/

Genes (13):
CUL4A CUL4B DCAF12 DDB1 DND1 ELAVL1 FMR1 FXR1 PUM1 PUM2 RBX1 TIAL1 ZFP36

Gene list: Regulation of miRNA-mediated Gene Silencing (GO:0060964)
